# inositol-5-diphosphate-1,2,3,4,6-pentakisphosphate diphosphatase activity

Organism: Caenorhabditis elegans
Source: Gene Ontology annotations
Aspect: molecular function
Evidence codes: IBA biological aspect of ancestor

Catalysis of the reaction: 5-diphospho-1D-myo-inositol 1,2,3,4,6-pentakisphosphate + H2O = 1D-myo-inositol 1,2,3,4,5,6-hexakisphosphate + phosphate + H+.

Genes annotated directly (1):
- Y92H12BL.5 (diphosphoinositol-polyphosphate diphosphatase): enables, IBA

Identifier: GO:0052845
Parent terms: is a inositol diphosphate pentakisphosphate diphosphatase activity
